Organism: Homo sapiens
Source: Enrichr library Rare Diseases AutoRIF ARCHS4 Predictions
Set type: genes associated with a disease
Resource: https://amp.pharm.mssm.edu/geneshot/

Genes (200):
SP1, ARID1A, ERF, TNPO2, MTCL2, ZSWIM8, POM121, SMG1, ATXN2L, ATXN7L3, ACIN1, ANKRD17, HECTD4, KDM5C, HERC2, BLTP2, MAML1, PHRF1, TAOK2, NPLOC4, CICP14, EP400, MED13L, TAF15, HTT,
UBR5, EP300, PTPN11, HCFC1, NCOR2, SRRM2, URB1, PRR12, SF1, NSD1, EIF4G1, SNRNP70, PRPF8, SREBF2, ZC3H7B, DIDO1, MACF1, CIC, CDC42BPB, KHNYN, NPIPA1, MCM3AP, STRN, USP19, TNRC18,
SIN3B, SETD1B, AP3D1, PTPRS, TRAPPC10, UBR4, WDR26, SUPT5H, ILF3, MPRIP, ATN1, ATRN, SUPT6H, MAPK8IP3, IGF2R, PTPN23, CCAR2, TCF20, SNRNP200, KDM3B, DDX42, PHF2, INCENP, NOP9, SPTBN1,
SPTAN1, ANAPC2, FAM168B, POLR2A, SEC16A, DVL3, MYH9, VPS13D, PKD1, DYNC1H1, ARHGAP35, RP11-958N24.1, GBF1, AFF4, INTS1, SCAF1, LMTK2, SFPQ, RAD23B, ZMIZ2, ATXN1L, SMG6, FBXL19, ZNF609, CNOT3,
MTOR, WDR82, GCN1, GPR107, ABL1, PRRC2B, UBP1, MYO9B, LENG8, ZFP91, RP11-1212A22.1, FOXK1, MGRN1, RERE, SMG5, RPTOR, ANKRD52, SBF1, TRIO, MINK1, DDX17, TRRAP, NEURL4, HUWE1, PRRC2A,
CMTR1, DNM2, SPEN, ARHGEF11, GNB1, UGGT1, RAPGEF1, HDLBP, CREBBP, FAM168A, UBTF, PBX2, NDST1, USP24, WNK1, KHSRP, GATAD2A, LARP1, BRD2, HNRNPL, U2AF2, RALGAPB, WDFY3, PCNX3, MYO18A,
SEPTIN9, KMT2D, SYNGAP1, HNRNPU, ZNF592, YLPM1, RNF169, KDM2A, CPSF7, MICAL3, ATP2A2, GTF3C1, ASXL1, PKD1P1, AKT1, NUMA1, HNRNPUL2, ADD1, CNOT1, HNRNPUL1, CABIN1, BAG6, INTS3, PLCG1, RBM33,
GAK, MLLT6, INPPL1, MAP4, SKI, NFE2L1, SRCAP, NR2C2, FUS, BAZ2A, NSD2, WASH5P, GTF2I, EEF2, TRIP12, PACS1, KMT2B, SYMPK, CHD4, MEGF8, REXO1, KDM4B, UPF1, CHD3, RAI1

Gene list: Kabuki syndrome
